# syndrome

Organism: Rattus norvegicus
Source: Rat Genome Database disease ontology annotations
Further genes annotated only to more specific terms: 5715
Evidence codes: ISS sequence or structural similarity

A disease characterized by a group of signs and symptoms that occur together and characterize a particular abnormality.

Genes annotated directly (1):
- Slc10a7 (solute carrier family 10, member 7): ISS from MouseDO

Identifier: DOID:225
Synonyms: symptom cluster; symptom clusters; syndromes
Parent terms: is a disease
Child terms with annotated genes: restless legs syndrome (18); Stevens-Johnson syndrome (44); xeroderma pigmentosum (14); Asperger syndrome (4); mulibrey nanism (3); Frasier syndrome (1); Usher syndrome (31); Gitelman syndrome (8); Brugada syndrome (43); Sertoli cell-only syndrome (4); yellow nail syndrome (1); Donohue syndrome (1); Carney complex (2); Alstrom syndrome (4); Netherton syndrome (3); Weill-Marchesani syndrome (6); Barth syndrome (3); Liddle syndrome (4); Gamstorp-Wohlfart syndrome (1); visceral heterotaxy (54); Walker-Warburg syndrome (21); orofacial cleft (283); Seckel syndrome (11); Senior-Loken syndrome (11); asphyxiating thoracic dystrophy (44); triple-A syndrome (1); Aicardi-Goutieres syndrome (11); Allan-Herndon-Dudley syndrome (1); oculocutaneous albinism (61); Rh deficiency syndrome (1); arterial tortuosity syndrome (5); Arts syndrome (2); Baller-Gerold syndrome (1); Bart-Pumphrey syndrome (1); Beare-Stevenson cutis gyrata syndrome (1); fetal alcohol syndrome (2); Birk-Barel syndrome (2); Bjornstad syndrome (1); Borjeson-Forssman-Lehmann syndrome (1); Bowen-Conradi syndrome (1); brachydactyly-syndactyly syndrome (1); branchiooculofacial syndrome (2); Brown-Vialetto-Van Laere syndrome (3); electroclinical syndrome (462); infancy electroclinical syndrome (102); ornithine translocase deficiency (1); deafness-dystonia-optic neuronopathy syndrome (2); ARC syndrome (3); Armfield syndrome (1); hydrolethalus syndrome (2); Ogden syndrome (1); proximal symphalangism (2); persistent Mullerian duct syndrome (2); short QT syndrome (9); multiple synostoses syndrome (4); cerebral creatine deficiency syndrome (6); Kahrizi syndrome (1); temtamy preaxial brachydactyly syndrome (1); urofacial syndrome (2); CHARGE syndrome (12)
